# Positive Regulation of Glucose Metabolic Process (GO:0010907)

Organism: Homo sapiens
Source: Enrichr library GO Biological Process 2026
Set type: genes annotated to a Gene Ontology biological process
Resource: http://www.geneontology.org/

Genes (20):
AKT1, AKT2, ARPP19, CTDSPL2, DDB1, FOXO1, GCG, GPLD1, IRS1, IRS2, NNMT, PMAIP1, PPARGC1A, PRKAG1, PRKAG2, PRKAG3, PTPN2, SIRT1, SIRT7, SLC45A3
